Gene set: SNU-C1
Species: Homo sapiens
Database: Harmonizome dataset Klijn et al., Nat. Biotechnol., 2015 Cell Line Gene Expression Profiles
Description: disease: adenocarcinoma colon primary) (Cell Line Ontology, CLO_0009103)
Set type: cell line
Association: gene-cell line associations by differential expression of gene across cell lines
Measurement: gene expression by RNA-seq

High expression (1534):
ETHE1, RNF170, CCDC183, CDHR5, EPB41L4B, RGS11, ZKSCAN1, ANKRD9, PTK6, ENGASE, SLC26A6, SLC11A2, LMNTD2, TSEN2, LOC692247, BICDL3P, CRYL1, AIFM3, TPRN, CLDN15, ACOT8, CCDC183-AS1, PLEKHG6, NSMCE4A, HSD11B2,
POR, COG3, SPATA25, DIAPH2, C8orf33, SLC36A1, GLYCTK, MT-TF, MYO1D, CA13, TMEM54, AGFG2, SLC2A1-DT, GGH, TCF20, PIGZ, TMEM141, TMEM120A, ACOT11, TRMT61A, SH3BGRL2, AKAP11, LOC100507656, LNX2, CLK3,
SORL1, MEGF6, MUC20, TPRG1L, SGK2, TDP2, ACSL5, TMCC1, ZNF252P-AS1, GPR160, KLF4, SELENBP1, ABCA2, GRHL3, SPG11, CNKSR1, ACAA1, LPIN3, TSPAN6, LOC730081, TBC1D8B, NDRG1, PFKL, MNMIP1, DENND4C,
GLCE, PARP4, PDHX, SLC51A, ACER2, ENTPD5, SLC23A3, ZNF703, ZSWIM3, GTF2IRD1, ARFGEF2, FAM3A, SRD5A1, ZNF575, ALDH18A1, ACAD10, EFCAB14, ROCK2, LRP4, IL17D, CAB39L, SLC10A5, PPARA, NEK3, SYT7,
ZSWIM1, PMM1, LRP4-AS1, COG6, FAM151A, LOC100507258, PLCE1, FAM219B, TMC4, ZDHHC9, ADD3-AS1, ARFGEF1, SLC44A4, CATSPER2P1, ADCK5, LOC100508782, SMIM19, NIPAL2, DNM2, KLC4, ANO9, VPS13A-AS1, GPR35, PPDPF, IGSF9,
DNM3, BIVM-ERCC5, MIR210HG, KDM7A-DT, CNBD2, FXYD3, SLC6A8, CUX1, SRI, ERCC5, STAP2, NEURL2, PDXK, HECTD3, STPG3, SH3YL1, SLC22A23, SLC3A1, SERINC5, AXDND1, EIF4EBP3, DQX1, AP1S1, SHROOM1, DYNLT2,
SPATA13, PRKAB1, HOOK3, SUCLG2, MIR4653, VPS36, PLEKHM1, DNAJC5, DGAT2, SPATA2, FNTA, CIMAP2, CAPN5, STPG3-AS1, PPP1R36, LAMTOR4, DHRS11, OSBPL7, MYH14, RPS6, DHRS12, NDFIP2, C1QTNF12, MAPK3, GMDS-DT,
RAB11FIP4, AKAP7, CGN, LGALS4, KCNQ1, KIF16B, SCAP, CCNI2, FBXL6, CAPN15, FHIP1B, MIR2110, CALML4, EFNA3, CLIP2, LOC100288152, USP12, LACC1, USP3-AS1, LY75-CD302, DCST2, DTX2P1-UPK3BP1-PMS2P11, ACSF2, RPPH1, FERMT1,
RALGAPA2, NHLRC3, SCAMP2, LINC03040, NOXO1, RNF43, RN7SK, PRDX5, ARGLU1, ANKRD19P, WDR5B, FBXO31, GPR157, ALG11, CNPPD1, KLHL31, SCARNA2, UPK2, GORASP1, VPS13A, AJM1, MLXIPL, GUCY2C, IL17RE, ALDOC,
MPST, PDCD6IP, TXNIP, B3GALT4, PAFAH2, MUC3B, LRRC75A, ZHX3, OSBPL2, RSRP1, EFCAB14-AS1, CYP51A1-AS1, TMEM94, SMIM22, MUC3A, BRWD3, MTRF1, PRSS8, HDHD3, MKRN1, KLF5, SLC2A13, ZBTB7B, PLCB3, RPL12,
LEAP2, DNAJC3-DT, MKRN2OS, ZBTB7A, SLC35A3, SLC9A8, TACC2, BTBD8, DTX4, FBXO34, IKBKB, MICOS10-NBL1, STX17-AS1, RNA28S5, SLC25A25-AS1, DGKD, GPALPP1, TMLHE, S100A5, DIDO1, RAPGEFL1, PCSK7, RPS21, DAPK2, SLC35E4,
EDC3, LOC100507283, KDM7A, FAM13A-AS1, STK4-DT, SLC25A43, SPIRE2, MIR4469, RBCK1, INTS6, IRF2BP2, AVL9, RMRP, ACSS2, SLC67A1, IFT88, HMGCL, MIR564, BAHD1, FMO5, SLC39A5, RASA4CP, SCAPER, SPHK2, TMEM164,
SLC67A2, MXD1, CORO2A, NBL1, CYP2S1, ACOT13, CD44, GMEB2, VPS39, PNKD, PLS1, KIZ, ID2-AS1, PLPBP, CSTPP1, LOC100288846, GNE, RASSF7, SLC46A3, ACOX2, CCDC122, ADAM32, MINK1, VWA8, PSCA,
GSTK1, LOC100131373, LRRC57, PTPRF, PIGV, H2AC6, LOC143666, SUGT1P3, FRRS1, FAM13A, SNORA73B, RAB25, YAE1, SLC12A9, RHOU, COL17A1, COMMD6, OCRL, LOC148709, TSSK6, PPP1R16A, ATP7B, LMBRD1, DOCK6, SDHA,
SREBF2, KDM4C, COX5A, PRR15L, SPAG4, EEF2K, USP3, METTL25B, AMACR, SP6, SAMD13, GPD1, SLC35H1, OSER1-DT, ZNF823, SULT2B1, BDH1, PRPF6, IL10RB, CAPS, PGBD4, IDNK, TJP2, UBAC2, MAPRE3,
MINDY1, NAXD, PROSER1, AFG2B, MAP1LC3A, RAB6B, MAPKAPK5-AS1, MROH1, VILL, INTS6-AS1, VPS51, TMEM74B, ESRRA, PMS2P9, INPP5J, NAPEPLD, GPSM2, CDHR2, CCDC146, ARHGAP32, ZNF600, ARHGEF16, EIF3J-DT, SLC2A4, SNORA73A,
LOC400099, CAPS2, RN7SL2, SLC30A1, TRPM4, STAU1, RPRD1B, ZNF524, PPIP5K1, TOB2, FCSK, CLCN2, C5, ADD3, CPT2, SORD, IP6K2, MYO5B, SERINC3, SLC52A2, CHAD, OGFRP1, NDUFA1, RNU2-2, CYP2D7,
DYRK2, RNU2-1, UMAD1, KCNQ1OT1, RNF113A, DGAT1, ETS2, C1QTNF3-AMACR, SPPL2B, PLPP6, ATE1, HECA, LINC01003, P4HA2, LOC100130027, N4BP2L2, ATP9A, ASB13, AXIN2, PAQR8, MPP1, PCMTD2, ANKH, RASL11A, DGKQ,
MPHOSPH8, FMNL3, RSPH1, NEDD9, PRELID2, CERS6, PIWIL4, SLC4A9, RNF6, C19orf73, SLC9A1, TMEM62, ZNF75D, EFNA1, PRELID3B, VIL1, NCOA2, ASL, LOC100129484, SDCBP2, SCP2, TMEM45B, SLC2A1, SUGT1, CDK8,
EGLN3, ZMYND8, EBPL, ALDH2, SNX1, ASTE1, MISP, MIR4720, ALKBH7, GRK3, LETMD1, GAS6-AS1, ZFAND2B, TTLL13, TRAPPC6A, SEPTIN8, MLYCD, ACADS, FITM2, MIR1229, SLC35D2, PDK3, KDM1B, ACE, SMAGP,
SYBU, SMPD3, ARMCX5, RAB40C, VDR, PTPRB, AKAP1, TSC22D1-AS1, ADAMTS13, TRIM4, TST, NAPRT, STK38, FUT2, TM9SF2, HGSNAT, CYB561D1, RNASET2, HNF1A, SCYL3, CAMSAP3, NHEJ1, HACL2, SAP18, LRP1,
RALGAPB, CATSPER2, TNFRSF1B, CACNB2, RAB11FIP1, JUNB, SLC9A3, PSEN1, RNF39, RPLP0P2, H2BC6, TRIQK, QARS, DTX2, PKLR, UCKL1, SLC44A1, CCDC14, STX16, GRID2IP, PEX7, LRRC37A2, FPGT-TNNI3K, SLC10A3, SPRYD7,
ZNF517, TMEM42, GRAMD1C, ATP1B1, PIK3C2B, LOC283887, H2BC7, ACY1, MYORG, DOCK9, KRCC1, PHYKPL, NBR1, RAB20, PTPRH, FAAH, CRYBG2, LOC646471, OSER1, LMTK1, STARD9, USPL1, LOC100507546, MYO15B, ERLIN2,
CAMK2N1, PCSK6, SLC39A4, FBXL3, TMEM63A, PEDS1, EPCIP-AS1, NR4A2, MPIG6B, DHRS1, UFM1, MST1, SLC25A20, SYS1-DBNDD2, ARHGAP26, ADCY6, PAN3-AS1, CPT1A, SUCLA2, TSC22D1, LMO7, DNAJC15, PET117, SLC35D1, ACOX1,
PNCK, PRXL2B, DIP2A, SMAD7, STX16-NPEPL1, ZNF774, PWWP2A, ZMYM2, PANK1, LOC100270804, CYP51A1, FTX, APTR, DBNDD2, SLC67A1-AS, YBX2, EOLA1-DT, PRKCZ, GID8, CYP3A5, RPL11, ERBB3, SPATA2L, TRIM3, AKR7A3,
BORCS6, METTL27, CGREF1, NKD1, TMEM59, SEMA4G, ARHGEF7, ING1, CHMP4B, ATE1OSP, ANKHD1-EIF4EBP3, SCD, ZDHHC20, SCARNA13, AKR7L, LGALS3, MROH8, RFX2, H2AC11, FBXL22, DHRS4L2, AXIN1, ARHGEF10L, CDC14B, TMEM139,
ARG2, ABHD14A-ACY1, LOC100507395, HSDL2, DHRS4-AS1, TMUB1, APOL4, PPFIBP2, FTCDNL1, PDPK1, ZFTRAF1, ACOX3, MAPK14, SFXN5, SIRT6, MAGI3, ZGPAT, ACVR1B, DENND1A, AGMAT, TUT7, FER1L4, GALNT4, PBDC1, CLDN4,
BCL2L15, IDH1, AUTS2, FUT4, BLCAP, POLR2J3, MIOS, XIAP, AGPAT3, H2BC18, BCKDHB, LENG9, MACROD1, ACBD4, OLMALINC, C6orf120, TMEM187, ABHD13, RNF32, TCF7, ACAD11, CSTB, HPCA, TMF1, ALG5,
TASP1, SCARNA17, LOC401320, POC1B-GALNT4, HELZ2, CCT6A3P, RAB15, ELF3, MIPEP, PCCA, ZFP36, GALNT12, ACVR2A, DDC, TNFRSF19, MOCS3, LRRCC1, ZFP36L2, TRABD2A, NOD1, CEACAM1, ASPRV1, TRIM24, LOC113230, LSS,
SPATA6L, TRIM32, PPP1R3D, ABCC6, OSBPL11, NSD3, CRACR2B, NFIL3, EMILIN3, ATP8B1, NAGS, LPCAT4, MIR3610, CBX7, NGEF, WDR88, STK11, TSPAN12, AGBL2, GRTP1, TRAPPC10, JMJD7-PLA2G4B, RILP, SH3GLB2, TBC1D3,
HOOK2, TSC22D4, DNAH1, ACSM3, GDPD3, PARD6G-AS1, VMA22, CCDC61, APPL2, PCIF1, SIAE, RBKS, SLMO2-ATP5E, MIR4707, SATB1, MUC12, SMG1P5, NOSTRIN, NOP53, KLF7, CCNP, MIR4701, NCKIPSD, STAG2, WWP1,
XPO4, H2AC13, TOM1, NNAT, SLCO4A1, H3C10, FZD7, TPT1, LAMB2P1, TNNC1, RFFL, ST14, PLEKHH1, LINC00957, GDPGP1, MPP7, MGAT4B, PEX1, POLR2J2, CLYBL, NR1H3, TSNARE1, MYADML2, CARD14, LOC100506990,
DUSP16, BMP4, PCP2, SACK1E, AHCYL2, TMPPE, FOXD2, SIRAL2, MTIF3, ABHD17C, RAB22A, GALNT6, FMO4, THOC2, YTHDF1, PEX11G, SLC41A3, TRIM27, TAF4, ADCY4, PRSS54, KIFC2, KANK1, MMEL1, PKIB,
SAMD10, PLEKHM1P1, PATJ, NRARP, VMAC, PAG1, PEX11A, RPP25, SIRT2, B4GALNT3, LOC100505666, DCTN1-AS1, VDAC3, FAM120B, JMJD7, LBR, TMEM8B, PGAP3, LOC100505771, RNR2, DDR1, FAM199X, C9orf152, COP1, NPDC1,
DHRS4L1, DRAM2, RTF2, MARK2, RPL30, TMT1B, TLCD2, NRN1L, TMEM238, TCFL5, DNAH6, ABITRAM, IQUB, MOSPD3, EOLA2-DT, LOC554206, ETFA, VPS50, H2BC5, FAM53B, TCTN3, MIR4315-2, DISP2, IZUMO4, PLA2G4B,
PGRMC1, UTP14C, DLEC1, FAM47E, DGKH, CFAP69, FBXL8, MGAT3, TSPAN3, VEGFA, PRPF40B, CC2D1A, CTSA, EFNA4, HPDL, KLHL36, SNHG11, POLR1D, ARRDC4, ELMO3, PPP1R13B, CCDC186, FLJ23867, KIAA2013, IFITM1,
ZNF783, KLF3, MVP, ZNHIT1, ZNF563, IDH3G, DNPH1, KAT6A, LINC01176, GPD1L, LOC100652972, RPL31, LOC100507316, KAT14, URB1-DT, PIBF1, H4C5, MIB2, ARHGAP27, DDX27, DUSP18, CFAP126, FCGRT, FBXW5, ENDOG,
RXRA, TMEM53, ANKRD10-IT1, RAD51-AS1, HOXB9, AUH, LOC100288778, MVD, KHNYN, ELF4, ACVR2B-AS1, CNNM4, PAXIP1-DT, SBF1, FBXO24, DENND1C, PKDREJ, GPX2, RNF114, PLEKHJ1, USP30, EFNB2, REPIN1, FZD5, CES2,
ERMP1, YIPF2, ANXA4, PLB1, ZFTA, LAMP1, PLXNB1, BKGD, NEURL1B, SNORA23, RBIS, SCARNA10, GIT1, LPCAT3, TTC3, GTF2F2, RAB4A, SNORC, FAM234A, VPS37D, SYNE2, TMEM182, VPS26C, KMT2E-AS1, SLC25A27,
LMTK2, CEMIP, ENTPD3-AS1, TDRD3, UPK3BL1, TMTC4, MIR4793, DBI, MMP15, MIR3936HG, MIR4639, OPLAH, LRCH1, RAB40B, SNORA60, BECN1, DOK4, PHYH, CDADC1, TPTE2P5, SLCO4A1-AS1, TBC1D22A, TRIM68, SLC39A11, EOLA1,
SATB2, CEBPA, LINC00910, IL13RA1, DNAJA4, GANC, LINC01004, LOC100134368, BRD10, BCAP31, FOXH1, ARPIN, DNAI4, TJP3, RETSAT, EIF3H, GGACT, DNASE1L1, NAA80, SLC22A5, GMDS, RALGPS1, BBC3, NDUFA6-DT, PPP1R3B,
ANKHD1, SLC25A1, EXD3, TSTD1, NBEAL1, CLMN, CFD, RNF32-DT, SDHAP2, NOL4L, LOC100506504, NOXA1, DCST1, PSD4, BTBD9, SNTB1, FUCA1, ARLN, ANG, PLEKHG3, TSLIG3C, MYLIP, KIF13B, MAP2K5, POLB,
PTPRA, MLEC, PPM1L, GATAD1, SRPK1, MTM1, CASZ1, H2BC15, RPL8, VAPB, SPSB3, ADCK2, KMT2E, COX7B, RAD51L3-RFFL, PRRG2, NBR2, ZNF664-FAM101A, HAUS4, NBAS, TEF, TBC1D4, DENND11, TTC38, NKPD1,
URGCP, KHK, TMCO6, GCNT1, TOP1MT, LRRC56, OXR1, ZFAND1, DGKA, ERBB2, TECPR1, LNX1, HDAC11, SLC12A7, KMT2C, NEBL, DUSP8, RN7SL1, TOLLIP-DT, RPS17, KLF3-AS1, LRRC24, PPP2R5A, EXOC4, ATP1A1,
ERN2, FKBP1A-SDCBP2, LOC728730, CAT, PPP1R26-AS1, NECTIN4, LSM14B, POU5F1, UNC45A, LEKR1, MLLT6, MOB3C, CMTM6, ZNF3, ZNF436-AS1, BAIAP2L1, ANGEL1, LOC440434, H2AJ, PIK3IP1, CD164, ANKMY1, PLEKHA2, CEPT1, NDUFS7,
AMN, STARD5, ANKZF1, S100A14, PIGT, WDTC1, PXMP2, FGGY, SOWAHC, CUL4A, NUDT2, ANO10, CORO1B, UCHL3, MPND, EVPL, PGAM2, USP25, EFNA2, PLEKHG1, GRHL1, CALCOCO1, RSPH3, APOBR, EVA1B,
CPLANE2, PRR5, LINC00921, ANXA9, FOS, THSD1P1, RGS9BP, CTSS, TKFC, ELL3, DCUN1D2, VSIG10, GK5, VPS13D, HMGCR, NSDHL, CD9, NADK, SLC6A6, MIR4728, RPL13, PEX2, PWWP2B, DNAH3, C15orf62,
SIRT5, HERC1, MDS2, ENTPD6, TMBIM1, TOMM34, MRPS31, MIR570HG, KLF13, SFT2D1, PRSS36, DPY19L1P1, SLC37A1, KLHL9, MGC15705, TARBP1, GLTPD2, LOC646021, ZBTB25, PRKAB2, RBM26-AS1, OXLD1, NIPAL1, STXBP2, GGT7,
SQLE, CHN2, H4C16, ATP5PO, PLPP5, H6PD, H2AC15, CKMT2, ESR2, CFAP263, STAMBPL1, ELF1, PAN3, ZDHHC3, PKP3, GOLGA2P7, GPT, APBA3, DOP1B, MED4, LOC100505549, CACFD1, LOC100131564, LINC01134, MST1P2,
PEDS1-UBE2V1, BAIAP2L2, SNORD15B, C11orf71, ACTL10, CPNE3, HPX, RAG1, CRELD1, SRC, TSC22D2, LOC728743, ABHD2, RPL18, SLX1A, SLC7A1, MLLT3, SIDT2, THRA, TRAPPC9, C1orf21, GPX3, TMEM253, CTNNBL1, PMS2P3,
ATP1A1-AS1, H2BC8, SLC7A8, MAGIX, TMEM117, EXOC3L1, SLC45A4, ATP5F1E, DORIP1, MIR1227, PAN2, PMS2P2, LDAF1, SMARCA2, CHURC1, BTBD2, H4C8, MAP3K5, BRI3, DSG2, MRPL57, TLN2, TTC39B, FDX1, SLC37A3,
DHRS4, ABLIM2, CYP2R1, LOC100287896, IQCH, LOC100506114, AQP11, WASHC3, AKR1C3, LIME1, DCAF11, TIPARP-AS1, ZNF252P, MKLN1-AS, ADAMTSL4, ZZEF1, SPINT1, PTBP3, ZNF57, AFDN, LRRC28, MANSC1, SMDT1, TTC12, MAGT1,
PPFIA3, MIPEPP3, MOB2, TM9SF3, NMRK1, ZNRF3, VPS28, EPHB2, CLN5, GLB1L2, NRIP2, TMEM87B, ZNF692, SOWAHD, TNIK, IRS2, HAGHL, LRCH4, HEXB, SC5D, BTNL9, AP4M1, PYCARD-AS1, HYAL3, FPGT,
MATN1-AS1, SNORD89, ZNF554, DYNC2I1, ACSF3, ADIRF, KDM4B, LOC642423, PLA2G6, PADI2, GDE1, NUDT7, SMIM5, CHCHD7, JAG2, CEBPB, LOC100506746, MPZL3, KLHL35, GLB1, PARP16, GOLGA7, LINC00652, ZNRF2, CDK20,
LBX2, PODXL2, VPS33B, ZNF564, LOC286437, PAK1, SERINC2, ZDHHC11B, EEPD1, PRR5L, ZC3H6, COX5B, TNFRSF14, GATD3, NSUN5P2, PHETA1, WNK4, GLYR1, FAM110A, PRR5-ARHGAP8, DAZAP2, CDH1, NADSYN1, DKFZP586I1420, PEX16,
UBN1, LOC100293044, CHDH, SLC50A1, C8orf82, SNORD97, LINC01588, PABIR3, LOC646999, RTL10, TOR4A, LSM1, LOC284837, CAMKMT, MYD88, MICAL2, PHOSPHO2, TMEM161B-DT, CMTM4, RPSAP9, MPLKIP, ATP6AP1, ABHD14B, YPEL3, CRY2,
EML2, ANKRD10, TOB1-AS1, GOLM1, AKAP13, WDFY1, OSTF1, ARHGAP18, SLC25A26, KIFAP3, CMC4, SS18L1, LOC100132731, GAREM1, GUK1, RCCD1, ZFYVE28, INSIG1, HS1BP3, CMTM8, OSBP, EPCAM, SCARF1, MKNK1-AS1, MAP7,
CCDC120, TMTC2, CDKN1C, PABPC1, CMAS, SMG7-AS1, SECISBP2, NUDT12, ANKRD24, TMEM150A, PYCARD, TRADD, KDM3A, FASTKD4, MARCHF8, ST6GALNAC4, BDH2, ARRB1, WWP2, ESRP2, ZBTB33, PDK2, ZMYM5, REM2, CD68,
OTUD1, PPCDC, ICOSLG, HIP1R, SAPCD2, C8G, ZNF217, THEM6, LOC100130705, IFT20, PKD1L3, SNORA5B, HSPB6, LOC100506634, SLC23A1, GSE1, GCC1, TAPT1-AS1, LONRF3, RNASE4, H1-4, ZNF688, OS9, TMEM123, LIN7B,
TSPAN31, MAPK15, GRAMD4, BRCC3, RORA, ATP8A1, OTUD6B-AS1, CLPX, COXFA4L2, ZBED5-AS1, ABR, ULK3, ST6GALNAC2, DDI2, ELOVL1, RPL14, BMAL1, RAVER2, TRAPPC14, PDIA5, FAR2, RPN2, SYF2, LINC00174, UBR5,
DCTN5, LINC01311, MTCP1, TAFAZZIN, PLEKHA7, CST3, SURF6, MYB, SSR4, H2BC20P, CDH26, ADIRF-AS1, MAVS, CRCP, ALAD, RALA, LOC100506730, LRSAM1, HEMK1, LFNG, USP30-AS1, FAM87B, KCTD11, CHPT1, CFAP44,
PI4KAP2, CPNE7, FARP2, MTND2P28, FLVCR2, P4HA1, HIPK2, RAPGEF5, FRMD3

Low expression (95):
COMMD10 TMED7 MRM2 SEC22C TUBB APPL1 IPO9 CCDC112 NCOA1 ASB14 CEP135 USP13 CEP85L WDR36 MAD1L1 ZNF548 ANKRD40 ZSCAN16-AS1 SRP19 TTL EXOSC9 CCAR1 TMEM131L KIF23 BICD1
NUCKS1 ZNF599 NFIC APC QSER1 PSMG3 TIMM17A TASOR2 USP14 CAVIN4 SLC20A1 RAD51C CDC27 TUBA1B SUPT4H1 SIN3A CSGALNACT2 PPP4R1 STARD3 KPNB1 HTATSF1P2 CHST7 DNAAF5 PELP1 ZFAND2A
MTMR9 AP1M1 ARSB NONO RBM3 SOAT1 ATP10D HNRNPDL DCP2 RAB23 PSMD12 PSMB6 POLR2B BBX SLC9A7 NUDT1 PSMD14 C12orf43 CWC27 SATL1 BCAP29 HIF1A-AS2 CCDC148 ATXN10 CASD1
ENOSF1 SAR1A CFL2 ECI2 AFG2A SNRPD1 CCDC154 NMT1 YTHDC2 TYMS BIRC5 KLC2 DUT PRDX3 PRPS1 CCNB1 TRIM37 MAPK1IP1L RBM43 DNAJC9
